# early eyelid opening

Organism: Mus musculus
Source: Mouse Genome Informatics, Mammalian Phenotype annotations of single-gene genotypes

early average time for the first postnatal eye opening

Genes whose perturbation gives this phenotype (10):
- Gpr37l1 (G protein-coupled receptor 37-like 1): Gpr37l1<tm1.2Gtva>/Gpr37l1<tm1.2Gtva> PMID:24062445
- oe (open eyelids): oe/oe
- H2-K1 (histocompatibility 2, K1, K region): H2-K<bm1>/H2-K<bm1> PMID:10386391
- Inhbb (inhibin beta-B): Inhbb<tm1Grid>/Inhbb<tm1Grid> PMID:7947320
- Map3k1 (mitogen-activated protein kinase kinase kinase 1): Map3k1<goya>/Map3k1<goya> PMID:26542706; Map3k1<tm1Yxia>/Map3k1<tm1Yxia> PMID:21862560
- Limk2 (LIM domain kinase 2): Limk2<whe>/Limk2<whe>
- Aadat (aminoadipate aminotransferase): Aadat<tm1Tag>/Aadat<tm1Tag> PMID:15282294
- Frem1 (Fras1 related extracellular matrix protein 1): Frem1<heb>/Frem1<heb>
- Gab1 (growth factor receptor bound protein 2-associated protein 1): Gab1<tm1Thir>/Gab1<tm1Thir> PMID:10779359
- Ctnnb1 (catenin beta 1): Ctnnb1<tm1(Nfkbia)Rsu>/Ctnnb1<+> PMID:11585809

Identifier: MP:0003153
Synonyms: early eye lid opening
Parent terms: is a abnormal timing of postnatal eyelid opening
